# Familial Pancreatic Carcinoma

Organism: Rattus norvegicus
Source: Rat Genome Database disease ontology annotations
Evidence codes: ISO sequence orthology

Genes annotated directly (83):
- Aars2 (alanyl-tRNA synthetase 2, mitochondrial): ISO from ClinVar PMID:28492532
- Acot9 (acyl-CoA thioesterase 9): ISO from ClinVar PMID:25741868
- Als2 (alsin Rho guanine nucleotide exchange factor ALS2): ISO from ClinVar PMID:17576681
- Ap5z1 (adaptor related protein complex 5 subunit zeta 1): ISO from ClinVar PMID:25741868
- Apoa4 (apolipoprotein A4): ISO PMID:16815451
- Atm (ATM serine/threonine kinase): ISO from ClinVar PMID:25741868
- Bard1 (BRCA1 associated RING domain 1): ISO from ClinVar PMID:25085752
- Brca1 (BRCA1, DNA repair associated): ISO from ClinVar PMID:21520333
- Brca2 (BRCA2, DNA repair associated): ISO from ClinVar PMID:11802209
- Brwd3 (bromodomain and WD repeat domain containing 3): ISO from ClinVar PMID:25741868
- Card9 (caspase recruitment domain family, member 9): ISO from ClinVar PMID:25741868
- Cdkn2a (cyclin-dependent kinase inhibitor 2A): ISO from ClinVar PMID:15705881
- Cep63 (centrosomal protein 63): ISO from ClinVar PMID:18414213
- Clcn2 (chloride voltage-gated channel 2): ISO from ClinVar PMID:25741868
- Cog2 (component of oligomeric golgi complex 2): ISO from ClinVar PMID:25741868
- Col4a5 (collagen type IV alpha 5 chain): ISO from ClinVar PMID:10094548
- Col7a1 (collagen type VII alpha 1 chain): ISO from ClinVar PMID:25741868
- Cplane1 (ciliogenesis and planar polarity effector complex subunit 1): ISO from ClinVar PMID:25741868
- Cryz (crystallin zeta): ISO from ClinVar PMID:25741868
- Dbt (dihydrolipoamide branched chain transacylase E2): ISO from ClinVar PMID:25741868
- Dctn1 (dynactin subunit 1): ISO from ClinVar PMID:19506225
- Dnajb11 (DnaJ heat shock protein family (Hsp40) member B11): ISO from ClinVar PMID:25741868
- Dnajc13 (DnaJ heat shock protein family (Hsp40) member C13): ISO from ClinVar PMID:25741868
- Dnase1l3 (deoxyribonuclease 1L3): ISO from ClinVar PMID:25741868
- Dpyd (dihydropyrimidine dehydrogenase): ISO from ClinVar PMID:10071185
- Exosc9 (exosome component 9): ISO from ClinVar PMID:16199547
- Fancb (FA complementation group B): ISO from ClinVar PMID:28492532
- Fat1 (FAT atypical cadherin 1): ISO from ClinVar PMID:25741868
- Flt4 (Fms related receptor tyrosine kinase 4): ISO from ClinVar PMID:25741868
- Frem1 (Fras1 related extracellular matrix 1): ISO from ClinVar PMID:25736269
- Gbe1 (1,4-alpha-glucan branching enzyme 1): ISO from ClinVar PMID:17576681
- Gldc (glycine decarboxylase): ISO from ClinVar PMID:25741868
- Hadhb (hydroxyacyl-CoA dehydrogenase trifunctional multienzyme complex subunit beta): ISO from ClinVar PMID:25741868
- Hspg2 (heparan sulfate proteoglycan 2): ISO from ClinVar PMID:28492532
- Ift74 (intraflagellar transport 74): ISO from ClinVar PMID:17576681
- Itsn2 (intersectin 2): ISO from ClinVar PMID:28492532
- Kank1 (KN motif and ankyrin repeat domains 1): ISO from ClinVar PMID:28492532
- Kras (KRAS proto-oncogene, GTPase): ISO from ClinVar PMID:15696205
- Lyst (lysosomal trafficking regulator): ISO from ClinVar PMID:24033266
- Map3k7 (mitogen activated protein kinase kinase kinase 7): ISO from ClinVar PMID:28492532
- Mbd4 (methyl-CpG binding domain 4 DNA glycosylase): ISO from ClinVar PMID:25741868
- Megf10 (multiple EGF-like domains 10): ISO from ClinVar PMID:24033266
- Naa50 (N(alpha)-acetyltransferase 50, NatE catalytic subunit): ISO from ClinVar PMID:25741868
- Nalf1 (NALCN channel auxiliary factor 1): ISO from ClinVar PMID:25741868
- Ndufs4 (NADH:ubiquinone oxidoreductase subunit S4): ISO from ClinVar PMID:28492532
- Nup205 (nucleoporin 205): ISO from ClinVar PMID:25741868
- Otof (otoferlin): ISO from ClinVar PMID:19250381
- P3h1 (prolyl 3-hydroxylase 1): ISO from ClinVar PMID:25741868
- Palb2 (partner and localizer of BRCA2): ISO from ClinVar PMID:17200668
- Pdgfra (platelet derived growth factor receptor alpha): ISO from ClinVar PMID:20169295
- Pdha1 (pyruvate dehydrogenase E1 subunit alpha 1): ISO from ClinVar PMID:25741868
- Pex1 (peroxisomal biogenesis factor 1): ISO from ClinVar PMID:25741868
- Piga (phosphatidylinositol glycan anchor biosynthesis, class A): ISO from ClinVar PMID:10087994
- Pik3cd (phosphatidylinositol-4,5-bisphosphate 3-kinase, catalytic subunit delta): ISO from ClinVar PMID:25741868
- Ppp2r3a (protein phosphatase 2, regulatory subunit B'', alpha): ISO from ClinVar PMID:25741868
- Prkn (parkin RBR E3 ubiquitin protein ligase): ISO from ClinVar PMID:28492532
- Ptgs1 (prostaglandin-endoperoxide synthase 1): ISO from ClinVar PMID:25741868
- Rab3gap2 (RAB3 GTPase activating non-catalytic protein subunit 2): ISO from ClinVar PMID:25741868
- Rars2 (arginyl-tRNA synthetase 2, mitochondrial): ISO from ClinVar PMID:25741868
- Samd11 (sterile alpha motif domain containing 11): ISO from ClinVar PMID:25741868
- Sbds (Sbds, ribosome maturation factor): ISO from ClinVar PMID:12496757
- Scn5a (sodium voltage-gated channel alpha subunit 5): ISO from ClinVar PMID:24033266
- Sec63 (SEC63 protein translocation regulator): ISO from ClinVar PMID:25741868
- Serac1 (serine active site containing 1): ISO from ClinVar PMID:25741868
- Slc39a7 (solute carrier family 39 member 7): ISO from ClinVar PMID:25741868
- Smad4 (SMAD family member 4): ISO from ClinVar PMID:10764709
- Smarcal1 (SNF2 related chromatin remodeling annealing helicase 1): ISO from ClinVar PMID:25741868
- Snrpe (small nuclear ribonucleoprotein polypeptide E): ISO from ClinVar PMID:25741868
- Sos1 (SOS Ras/Rac guanine nucleotide exchange factor 1): ISO from ClinVar PMID:10675333
- Sp110 (SP110 nuclear body protein): ISO from ClinVar PMID:25741868
- Stk11 (serine/threonine kinase 11): ISO from ClinVar PMID:14970844
- Szt2 (SZT2 subunit of KICSTOR complex): ISO from ClinVar PMID:25741868
- Tcof1 (treacle ribosome biogenesis factor 1): ISO from ClinVar PMID:25741868
- Thada (THADA, armadillo repeat containing): ISO from ClinVar PMID:25741868
- Tmem67 (transmembrane protein 67): ISO from ClinVar PMID:18327255
- Tor1aip1 (torsin 1A interacting protein 1): ISO from ClinVar PMID:25741868
- Tp53 (tumor protein p53): ISO from ClinVar PMID:10411893
- Trappc9 (trafficking protein particle complex subunit 9): ISO from ClinVar PMID:25741868
- Ttn (titin): ISO from ClinVar PMID:23861362
- Uchl1 (ubiquitin C-terminal hydrolase L1): ISO from ClinVar PMID:25741868
- Vhl (von Hippel-Lindau tumor suppressor): ISO from ClinVar PMID:17024664
- Washc5 (WASH complex subunit 5): ISO from ClinVar PMID:25741868
- Wdr36 (WD repeat domain 36): ISO from ClinVar PMID:25741868

Genes annotated directly: ISO from ClinVar (1024):
Aak1, Abca1, Abca13, Abcb8, Abcc10, Abcc5, Abcd3, Abce1, Abhd1, Abhd11, Abracl, Acap2, Acap3, Ache, Acot11, Acoxl, Acp1, Adam32, Adamts16, Adamts9, Adck2, Adcy1, Adcy3, Add1, Adgra3,
Adgrf1, Adgrg2, Adgrg7, Adgrv1, Adh5, Adi1, Adipor1, Afdn, Afg1l, Agap1, Agbl5, Agfg1, Agmo, Ago4, Agpat5, Agps, Agr3, Ahctf1, Aida, Aif1, Ak9, Akna, Aldh1l1, Allc, Alpp,
Anapc4, Ankmy1, Ankrd35, Ankrd44, Anks1a, Anxa13, Anxa5, Anxa6, Aopep, Aox1, Apc, Araf, Arb2a, Arhgap29, Arhgef10l, Arhgef16, Arhgef33, Arid1b, Arl4a, Arl6ip6, Arl8b, Asap1, Asap3, Asmt, Asph,
Ass1, Atf6b, Atg12, Atg9a, Atp13a3, Atp1a1, Atp2b4, Atp2c1, Atp6v0b, Atp8b2, Atxn1, Awat1, Bag6, Batf3, Bbs5, Bbs7, Bcl11a, Bcl2l11, Bdh2, Bicral, Birc6, Bloc1s5, Bltp1, Boc, Bod1l1,
Bok, Brd10, Brox, C13h1orf21, C13h2orf76, C15h8orf74, C1qtnf2, C5h9orf43, Ca1, Cacna2d3, Calcr, Camk2a, Camkmt, Camta1, Canx, Cap2, Capn10, Casd1, Catspere, Cc2d1b, Ccdc171, Ccdc18, Ccdc191, Ccdc25, Ccdc28b,
Ccdc50, Ccdc69, Cchcr1, Ccni, Ccnl2, Cct6a, Cd109, Cd164, Cd2ap, Cd8a, Cdc42se2, Cdc50a, Cdh6, Cdhr3, Cdkl5, Cdyl, Cemip2, Cenpp, Cep170, Cep41, Cept1, Cers2, Cfap65, Cfap95, Cgn,
Chd7, Chtop, Cirsr, Clasp2, Clcn6, Clic3, Clic4, Clk2, Clspn, Clstn2, Cltb, Cnbp, Cngb3, Cnih4, Cnksr1, Cnn3, Cnot4, Cnot6, Cnot6l, Cnot7, Cnppd1, Cntn6, Cntnap2, Cntrl, Col12a1,
Col14a1, Col19a1, Col22a1, Col27a1, Col4a4, Col5a2, Col6a3, Colec11, Cops4, Cops8, Cops9, Coro2a, Cped1, Cpne5, Cpo, Cpsf1, Cpvl, Crh, Crhr2, Crocc, Csde1, Csf1, Csmd2, Cttnbp2, Cul1,
Cul4b, Cul9, Cwc22, Cyb5r1, Cyp2u1, Cyrib, Daam2, Dab1, Dab2ip, Daglb, Dapp1, Dbn1, Dcaf8, Dcbld1, Dclk2, Dcp1a, Dcun1d4, Ddhd2, Ddi2, Ddr1, Dedd, Dennd4b, Dgkb, Dgkg, Dhrs9,
Dhx16, Dhx36, Dmd, Dmrt1, Dmrt2, Dmtn, Dmxl1, Dnah14, Dnah6, Dnah7, Dnai4, Dnajc10, Dnajc21, Dnajc8, Dner, Dnmt3a, Dok3, Dph7, Dpp7, Dpysl2, Drc1, Drosha, Dtl, Dtnb, Dusp23,
Dusp7, Dvl3, Dync1i2, Dync2i1, Dysf, Ecpas, Ect2, Edem1, Eeig1, Eepd1, Efna5, Efr3b, Egfl7, Ehmt2, Eif2a, Eif3h, Eif4g3, Elmo1, Emcn, Enah, Enpp1, Entpd2, Epb41, Epb41l4a, Epha10,
Epha4, Epha8, Ephb4, Ephb6, Ephx1, Epo, Eps15, Eri1, Esr1, Esyt3, Etv5, Exoc3, Exoc4, Exosc10, F11r, Faah, Fam117b, Fam120a, Fam131a, Fam13b, Fam185a, Fam20c, Fam219a, Fam53a, Fam8a1,
Fancd2, Farp2, Fbn2, Fbxl4, Fbxl5, Fbxo38, Fbxo42, Fbxw11, Fbxw5, Fcrl5, Fgd5, Fhip1a, Firrm, Fkbp15, Fkbp9, Flnb, Fn1, Fnbp1l, Fndc1, Fndc3b, Fndc5, Foxj3, Foxp4, Fpgs, Fras1,
Frk, Fsd1l, Fsip2, Fstl4, Fstl5, Fyn, Gabpb2, Gabrb2, Galnt15, Galnt17, Galnt2, Galnt7, Gap43, Garnl3, Gbp5, Gcfc2, Gdap2, Gem, Get4, Gfm2, Gfpt2, Gigyf1, Gigyf2, Gk, Glcci1,
Gli4, Gls, Gmcl1, Gmppb, Gnat3, Gnb1, Gnpda1, Golga1, Golga2, Golga4, Golgb1, Golm1, Gorab, Gorasp1, Gpatch4, Gpbp1, Gphra, Gpld1, Gpr107, Gpr155, Gpr85, Gpsm1, Gpt, Gramd2b, Gsap,
Gsdmc, Gsdmd, Gsn, Gtf2ird1, Gtf3c3, Guf1, Hat1, Havcr1, Hcls1, Hdac4, Heatr5b, Hecw1, Heg1, Helq, Hes6, Hip1, Hivep1, Hmcn1, Hnrnpa3, Hnrnpab, Hnrnpu, Hopx, Hsf1, Hspa4, Hspbap1,
Hus1, Iars2, Iba57, Ice1, Idua, Ifrd1, Igf2bp3, Igf2r, Il15, Il17rd, Il1r1, Il1rap, Inpp4a, Ints1, Ints8, Ipp, Iqank1, Iqgap3, Iqub, Irak1, Itga2, Itga9, Itgav, Itgb8, Itih4,
Itpr1, Itpr3, Itprid1, Jakmip1, Jarid2, Jph1, Jrk, Kat2b, Kazn, Kcmf1, Kcne4, Kcnh8, Kcnip1, Kcnk16, Kcnt1, Kcnt2, Kcp, Kctd9, Kdm3a, Kiaa0319, Kidins220, Kif13b, Kif17, Kif1a, Kif21b,
Kif3a, Kif5c, Kirrel1, Klf10, Klhdc8b, Klhdc9, Kmt2c, Kmt2e, Kpna1, Lama2, Lamc1, Lamc3, Larp1, Lats1, Lclat1, Lgals8, Lin54, Lman2, Lmln, LOC100909998, Lpcat1, Lpin1, Lpp, Lrba, Lrch2,
Lrguk, Lrig1, Lrp1b, Lrpap1, Lrpprc, Lrrc14b, Lrrc31, Lrrc34, Lrrcc1, Lrrfip1, Lsg1, Lvrn, Lypd6b, Lyplal1, Lztfl1, Mad1l1, Maged2, Magi3, Manea, Manf, Maob, Map3k20, Map3k21, Map4k3, Map7d1,
Marco, Mark1, Mast2, Mast4, Mbnl1, Mcc, Mccc1, Mcl1, Mcm3, Mctp1, Mdfic, Mdm4, Me1, Med14, Med27, Megf6, Meikin, Meltf, Mep1a, Metap1, Mettl6, Mettl8, Mfsd8, Mgat4a, Mib2,
Mical1, Micall2, Miga2, Mill1, Mlf1, Mlph, Mmaa, Mmrn1, Mms22l, Mogs, Morc1, Mpdz, Mreg, Mrm2, Mrpl24, Mrps2, Msh2, Msl3, Mtfr1, Mtmr11, Mto1, Mtr, Mtrex, Mtss1, Muc4,
Mxd1, Mybph, Myom3, Mysm1, Mzt2, N4bp3, Naprt, Nbeal1, Ncapg2, Ncaph, Nck2, Nckap1, Ndc1, Ndufa1, Ndufs1, Nectin3, Nek6, Nemp2, Neurl1b, Nfasc, Nfkbiz, Nid1, Nlrp3, Nmi, Nol6,
Nol9, Nop58, Nos3, Nostrin, Npc1l1, Nphp1, Npl, Npr2, Npr3, Nr1d2, Nr3c1, Nr6a1, Nrk, Nsd2, Nsl1, Nsmf, Nt5c3a, Ntng2, Ntrk2, Nucleolin, Nudcd1, Nuggc, Nup153, Nup155, Nup188,
Nus1, Nvl, Nxf3, Obscn, Oplah, Orc3, Ormdl1, Oxr1, P3h2, Pabir2, Pabpc4, Pacc1, Palm2akap2, Pals2, Pard3b, Parl, Patj, Paxip1, Pbrm1, Pcdh1, Pcnx2, Pcsk5, Pcsk9, Pdk1, Pdlim5,
Pdlim7, Pds5a, Per2, Per3, Pex10, Pex2, Phf20l1, Phf24, Phf3, Phldb2, Phyhip, Phykpl, Pigv, Pik3r1, Pik3r4, Pilra, Pinx1, Piwil2, Pja2, Pkd1l1, Pkd2, Pla2g12a, Pla2r1, Plat, Plch2,
Plcl2, Plekhf2, Plekhm2, Plk3, Plod3, Plpbp, Plpp3, Plppr1, Plxnd1, Pnkd, Pno1, Pnpla8, Poc5, Podn, Pold2, Pole4, Pon1, Pop1, Pou2f1, Ppargc1b, Ppat, Ppip5k2, Ppp1r11, Ppp1r12b, Ppp1r2,
Ppp1r21, Ppp1r35, Ppp1r3b, Ppp2r2b, Ppp3r1, Prdm1, Prdm2, Prdm6, Prkci, Prkcz, Prkx, Prl, Prpf4, Prrc2a, Prrc2c, Prss16, Psd2, Psd4, Psmd1, Ptges2, Ptk2, Ptpn18, Ptprd, Ptprn, Ptpru,
Puf60, Pus10, Pusl1, Qdpr, Qtman, Rad23b, Ralgps1, Ranbp17, Rapgef6, Rarres1, Rarres2, Rasef, Rassf6, Rbbp5, Rbm33, Rcan3, Reck, Reg4, Reln, Reps2, Rere, Retsat, Rfc1, Rgl1, Rgl2,
Rgs3, Rhpn1, Rif1, Rims2, Rmp64, Rnf123, Rnf130, Rnf145, Rnf20, Rnf207, Rnf25, Rngtt, Robo2, Rock2, Ros1, Rpf1, Rpia, Rpl10a, Rpl11, Rpl32, Rprd2, Rps14, Rps18, Rps6, Rps6ka3,
Rragd, Rreb1, RT1-Ba, RT1-CE16, RT1-Db1, RT1-DMa, Rubcn, Ryr2, Sack1h, Sacm1l, Samtor, Satb2, Scaf8, Scml4, Scn9a, Scp2, Scrib, Sdc2, Sdc3, Sdccag8, Sec22a, Sel1l3, Sema6a, Senp5, Senp7,
Septin14, Serpine1, Serpini1, Setd2, Setdb1, Setx, Sfmbt1, Sgk1, Sh2d2a, Sh2d5, Sh3bp2, Sh3bp4, Sh3d19, Sh3tc1, Sharpin, Shb, Sidt1, Sike1, Sipa1l2, Skic3, Skil, Slc12a8, Slc12a9, Slc13a4, Slc22a14,
Slc22a3, Slc23a3, Slc25a25, Slc25a36, Slc25a48, Slc26a5, Slc26a9, Slc29a1, Slc2a6, Slc30a8, Slc33a1, Slc35f5, Slc36a1, Slc44a4, Slc49a4, Slc4a3, Slc5a9, Slc66a3, Slc9a3, Slco5a1, Slit3, Smad1, Smarcad1, Smarcc1, Smarcd3,
Smg5, Smpd2, Snap91, Snx12, Snx17, Snx2, Snx8, Snx9, Sorbs2, Sorcs2, Sort1, Sox13, Sp100, Spag1, Spats1, Spats2l, Spc25, Spef2, Spred2, Sprtn, Spry1, Spsb1, Sptan1, Sqstm1, Srgap3,
Srpk1, Srrm3, Srrt, St18, Stag1, Stag3, Stard3nl, Stk10, Stk32b, Stk36, Stom, Strip2, Stx17, Stx18, Stxbp3, Stxbp5, Sult1e1, Surf1, Susd1, Syne1, Synpo, Tacc3, Taf6, Tasor, Tatdn1,
Tbc1d19, Tbc1d22b, Tbc1d32, Tbc1d5, Tbl1xr1, Tbr1, Tbxas1, Tbxt, Tdo2, Tdrkh, Tecpr1, Tekt2, Tfap2d, Tfcp2l1, Tfdp2, Tfeb, Tgfbr1, Thbs4, Themis, Thg1l, Thsd7b, Thumpd3, Tia1, Tiparp, Tjp2,
Tlk1, Tln1, Tlr9, Tmem131l, Tmem141, Tmem163, Tmem209, Tmem214, Tmem248, Tmem41a, Tmem52, Tmem63b, Tnfrsf4, Tnfrsf8, Tnik, Tnk2, Tnks, Tns1, Topors, Tp73, Tpmt, Tpr, Tpra1, Tprg1l, Trak1,
Trim24, Trim35, Trim38, Trim67, Trip12, Triqk, Trnp1, Trrap, Tstd2, Ttc1, Ttc14, Ttc21b, Ttc22, Ttc23l, Ttc34, Ttl, Ttll4, Tut4, Twist1, Txndc9, Txnrd3, U2surp, Uba7, Ubac1, Ubap1,
Ubap2l, Ube2h, Ube3c, Ubn2, Ubr4, Ubr5, Ubxn10, Ubxn11, Ubxn2a, Ubxn2b, Ubxn4, Ugdh, Unc80, Upk3b, Upp1, Uqcrq, Usp11, Usp13, Usp20, Usp24, Usp33, Usp48, Utrn, Vangl2, Vav3,
Vill, Vps13a, Vps13d, Vps41, Vps50, Vps8, Vwa3b, Wdr1, Wdr3, Wdtc1, Wnk3, Wrn, Wwc2, Wwc3, Xdh, Xirp2, Xkr5, Xpc, Xrn1, Yeats2, Ythdc2, Ythdf3, Zan, Zbtb47, Zbtb49,
Zc3h12a, Zc3hav1l, Zcwpw1, Zdhhc11, Zfp12, Zfp316, Zfp34, Zfp445, Zfp451, Zfp57, Zfp600, Zfp623, Zfp638, Zfp647, Zfp655, Zfp687, Zfp853, Zfyve9, Zmiz2, Zmynd19, Znf354b, Znf783, Zranb3, Zscan12

Identifier: DOID:9004083
Parent terms: is a pancreatic cancer; is a carcinoma
